Organism: Homo sapiens
Source: Alliance of Genome Resources disease annotations
Evidence codes: IAGP association of genotype and phenotype

Associated genes (1):
- CUL3 (cullin 3): implicated, IAGP

Disease: neurodevelopmental disorder with or without autism or seizures
An autosomal dominant intellectual developmental disorder characterized by global developmental delay apparent in infancy, impaired intellectual development, and speech delay. Some patients develop seizures, and may show regression after onset of seizures that has material basis in heterozygous mutation in the CUL3 gene on chromosome 2q36.
Identifier: DOID:0061147
Synonyms: NEDAUS
Parent terms: is a autosomal dominant intellectual developmental disorder; is a syndrome
